# antimicrobial humoral response

Organism: Sus scrofa
Source: Gene Ontology annotations
Aspect: biological process
Evidence codes: IBA biological aspect of ancestor; IEA electronic annotation

An immune response against microbes mediated through a body fluid. Examples of this process are seen in the antimicrobial humoral response of Drosophila melanogaster and Mus musculus.

Genes annotated directly (4):
- F2RL1 (F2R like trypsin receptor 1): involved in, IEA
- LOC100516302 (cystatin-9): involved in, IBA
- COLEC11 (collectin subfamily member 11): involved in, IEA
- AZU1 (azurocidin 1): involved in, IEA

Further genes annotated to more specific terms (97):
A0A287B046, NPG2, JCHAIN, KLK5, P51524, F2, PGLYRP1, PMAP-23, INHCA, CCL14, A0A286ZXF4, EPX, LOC110258651, CCL22, P15175, SPAI-2, A0A8W4F8U6, A0A8W4FC15, DAO, RARRES2, PI3, CXCL14, GNLY, TF, WFDC2,
BPIFA1, A0A286ZJL9, CCL8, S100A9, XCL1, LOC102159373, PXDN, WFDC10B, A0A5G2R2P2, ANG, AMCF-II, WAP, IGHM, ELANE, HRG, H2BC26, PR39, S100A12, LPO, LOC100512873, CXCL13, GAPDH, CCL16, A0A5G2RG11, A0A287AWM1,
H2BC5, CCL2, LOC100155267, A0A5G2QXT5, NPG3, RNASE6, A0A287B8V2, DEFB127, NPG4, PLA2G1B, LOC100520832, CCL19, NPG1, CCL27, CCL3L1, A0A287B396, A0A5G2RMR0, SLPI, CCL25, PLA2G6, CCL5, A0A8W4FJA1, H2BC21, PMAP37, FAM3A,
CCL4, PPBP, RNASE4, WFDC10AL, LOC110255221, A0A286ZJZ7, NPG5, CXCL8, H1-3, LOC100624628, H2BC11, WAP-3, WFDC5, CCL26, LTF, A0A287AKL9, LOC100520680, PMAP-36, H2BC8, H2BC18, A0A8W4FA99, KLK7

Identifier: GO:0019730
Parent terms: is a humoral immune response; is a defense response to symbiont
Child terms with annotated genes: antibacterial humoral response (50); antifungal humoral response (3); antimicrobial humoral immune response mediated by antimicrobial peptide (64)
